Organism: Mus musculus
Source: TransmiR v3, ChIP-seq

Level 1: binding at a predicted promoter (155):
mmu-mir-466c-2, mmu-mir-29b-1, mmu-mir-669i, mmu-mir-3105, mmu-mir-467c, mmu-mir-12180, mmu-mir-669p-1, mmu-mir-669o, mmu-mir-1191a, mmu-mir-12195, mmu-mir-24-1, mmu-mir-196b, mmu-mir-6415, mmu-mir-669d, mmu-mir-29a, mmu-mir-23b, mmu-mir-6926, mmu-mir-3098, mmu-mir-12198, mmu-mir-100, mmu-mir-1941, mmu-mir-6920, mmu-mir-669p-2, mmu-mir-467e, mmu-mir-466o,
mmu-mir-7225, mmu-mir-669a-5, mmu-mir-669a-3, mmu-mir-467a-7, mmu-mir-669f, mmu-mir-6346, mmu-mir-331, mmu-mir-466n, mmu-mir-8109, mmu-mir-466b-2, mmu-mir-8099-1, mmu-mir-467a-1, mmu-mir-12197, mmu-mir-669a-4, mmu-mir-12196, mmu-mir-669a-9, mmu-mir-297a-3, mmu-mir-7033, mmu-mir-7060, mmu-mir-204, mmu-mir-5119, mmu-mir-7655, mmu-mir-669a-12, mmu-mir-1946b, mmu-mir-6391,
mmu-mir-27b, mmu-mir-8100, mmu-mir-466h, mmu-mir-7669, mmu-mir-669d-2, mmu-mir-466l, mmu-mir-339, mmu-mir-466p, mmu-mir-146b, mmu-mir-378c, mmu-mir-3535, mmu-mir-467a-9, mmu-mir-7027, mmu-mir-6367, mmu-mir-669a-1, mmu-mir-21c, mmu-mir-6972, mmu-mir-669a-2, mmu-mir-466b-4, mmu-mir-688, mmu-mir-1945, mmu-mir-669j, mmu-mir-466g, mmu-mir-297c, mmu-mir-466b-1,
mmu-mir-467a-10, mmu-mir-5615-1, mmu-mir-1231, mmu-mir-669c, mmu-mir-125b-2, mmu-mir-466a, mmu-mir-467a-5, mmu-mir-669h, mmu-mir-3083b, mmu-mir-466e, mmu-mir-466f-3, mmu-mir-669b, mmu-mir-3086, mmu-mir-467d, mmu-mir-12191, mmu-mir-297a-2, mmu-mir-8114, mmu-mir-710, mmu-mir-6939, mmu-mir-6930, mmu-mir-350, mmu-mir-1893, mmu-mir-30a, mmu-mir-467a-6, mmu-mir-467a-2,
mmu-mir-669m-1, mmu-mir-466b-7, mmu-mir-467a-8, mmu-mir-297b, mmu-mir-466f-2, mmu-mir-21a, mmu-mir-466b-5, mmu-mir-7009, mmu-mir-1933, mmu-mir-1843a, mmu-mir-669a-7, mmu-mir-151, mmu-mir-467a-4, mmu-mir-9718, mmu-mir-6392, mmu-mir-669a-10, mmu-mir-101c, mmu-mir-3572, mmu-mir-669a-11, mmu-mir-669e, mmu-mir-669m-2, mmu-mir-466b-8, mmu-mir-466b-6, mmu-mir-466f-1, mmu-mir-7075,
mmu-mir-5128, mmu-mir-669k, mmu-mir-466c-1, mmu-mir-12193, mmu-mir-8091, mmu-let-7a-2, mmu-mir-466c-3, mmu-mir-669g, mmu-mir-467b, mmu-mir-7212, mmu-mir-466b-3, mmu-mir-466d, mmu-mir-7684, mmu-mir-7016, mmu-mir-1970c, mmu-mir-6399, mmu-mir-7057, mmu-mir-466m, mmu-mir-7666, mmu-mir-1970b, mmu-mir-6236, mmu-mir-6977, mmu-mir-669a-6, mmu-mir-467a-3, mmu-mir-669a-8,
mmu-mir-744, mmu-mir-669l, mmu-mir-12201, mmu-mir-3074-1, mmu-mir-297a-4

Level 2: binding at a promoter supported by high-throughput data (78):
mmu-mir-6922 mmu-mir-6905 mmu-mir-5124a mmu-mir-719 mmu-mir-6951 mmu-mir-98 mmu-mir-30d mmu-mir-7008 mmu-mir-7237 mmu-mir-7090 mmu-mir-6979 mmu-mir-1894 mmu-mir-692-1 mmu-mir-1967 mmu-let-7a-1 mmu-mir-199a-1 mmu-mir-7063 mmu-mir-207 mmu-mir-615 mmu-mir-6418 mmu-mir-7650 mmu-mir-1938 mmu-mir-210 mmu-mir-7042 mmu-mir-7038
mmu-mir-5623 mmu-mir-301a mmu-mir-7052 mmu-mir-7661 mmu-mir-6992 mmu-let-7d mmu-mir-30e mmu-mir-6967-2 mmu-mir-199a-2 mmu-mir-3077 mmu-mir-704 mmu-mir-3075 mmu-mir-7065 mmu-mir-125b-1 mmu-mir-7036a mmu-mir-7024 mmu-mir-6967-1 mmu-mir-7670 mmu-mir-5125 mmu-mir-7068 mmu-mir-761 mmu-let-7f-1 mmu-mir-3113 mmu-mir-6371 mmu-mir-214
mmu-let-7f-2 mmu-mir-3091 mmu-mir-5133 mmu-mir-8112 mmu-mir-7021 mmu-mir-7238 mmu-mir-1198 mmu-mir-709 mmu-mir-664 mmu-mir-7a-1 mmu-mir-9769 mmu-mir-148b mmu-mir-3084-2 mmu-mir-3569 mmu-mir-8102 mmu-mir-3084-1 mmu-mir-7026 mmu-mir-1931 mmu-mir-1934 mmu-mir-693 mmu-mir-30c-1 mmu-mir-706 mmu-mir-7219 mmu-mir-6955 mmu-mir-7081
mmu-mir-7006 mmu-mir-6921 mmu-mir-6960

Transcription factor: Tcf4 (transcription factor 4)
